defense response to virus
Xenopus laevis, Gene Ontology annotations

Reactions triggered in response to the presence of a virus that act to protect the cell or organism.

Identifier: GO:0051607
Synonyms: antiviral response; defence response to virus; defense response to viruses
Parent terms: is a defense response; is a response to virus
Child terms with annotated genes: suppression of viral release by host (2); antiviral innate immune response (1)
Aspect: biological process
Evidence codes: IEA electronic annotation; ISS sequence or structural similarity

Genes annotated directly (1):
- samhd1.L (SAM domain and HD domain 1 L homeolog): acts upstream of or within, ISS

Genes annotated directly: acts upstream of or within, IEA (25):
- XB5729975.S (novel C3HC4 type (RING finger) and B-box zinc finger protein with SPRY domain S homeolog)
- rsad2.S (radical S-adenosyl methionine domain containing 2 S homeolog)
- rsad2.L (radical S-adenosyl methionine domain containing 2 L homeolog)
- trim21.L (tripartite motif containing 21 L homeolog)
- trim14.S (tripartite motif containing 14 S homeolog)
- XB5762393.S (provisional ortholog of tripartite motif containing 25 S homeolog)
- ifnl2.L (type III intron-containing interferon 2 L homeolog)
- trim25.L (tripartite motif containing 25 L homeolog)
- stat1.L (signal transducer and activator of transcription 1 L homeolog)
- ifnl4.L (type III intron-containing interferon 4 L homeolog)
- XB5765006.S (provisional ortholog of tripartite motif containing 25 S homeolog)
- mid1l2.L (E3 ubiquitin-protein ligase Midline-1-like L homeolog)
- ifnl9.L (type III intron-containing interferon 9 L homeolog)
- stat4.L (signal transducer and activator of transcription 4 L homeolog)
- XB5772270.L (provisional ortholog of tripartite motif containing 25 L homeolog)
- trim39l.L (tripartite motif containing 39 like gene 1 L homeolog)
- tlr3.L (toll like receptor 3 L homeolog)
- trim39l.2.S (tripartite motif containing 39 like gene 2 S homeolog)
- stat1.S (signal transducer and activator of transcription 1 S homeolog)
- trim47.L (tripartite motif containing 47 L homeolog)
- trim25.S (tripartite motif containing 25 S homeolog)
- ifnl5.L (type III intron-containing interferon 5 L homeolog)
- ifnl1.S (type III intron-containing interferon 1 S homeolog)
- trim65.L (tripartite motif containing 65 L homeolog)
- MGC79670.L (MGC79670 protein L homeolog)

Further genes annotated to more specific terms (3):
dhx15.S, trim8.L, trim8.S
